Organism: Homo sapiens
Source: miEAA, NPInter mature

microRNAs (8):
hsa-miR-129-5p, hsa-miR-758-3p, hsa-miR-129-2-3p, hsa-miR-433-3p, hsa-miR-4782-5p, hsa-miR-219a-5p, hsa-miR-488-3p, hsa-miR-28-3p

microRNA set: NONHSAG030655
